Transcription factor: ZNF8 (zinc finger protein 8)
Species: Homo sapiens
Database: ChEA3 tissue library, retina
Content: genes co-expressed with the factor in samples of this tissue

Co-expressed genes (300):
FAM227A, ZNF431, ZNF814, ZNF226, ZNF587, LINC02210, ZNF529, ZNF224, ZNF548, ZNF527, ZNF83, CTD-2554C21.2, ZNF766, ZNF585A, ZNF546, ZNF234, AP000347.2, ZNF70, ZNF382, LRCH3, ZNF286B, ZNF793, ZNF826P, DZANK1, ZNF813,
ZNF493, ZNF419, ZNF430, ZNF284, CSPG4P12, ZNF445, AC024560.3, ZNF347, ZNF439, NBPF1, GSDMB, NDUFAF5, ZNF549, FBXL20, CRLF3, ZNF765, ZNF891, ARL10, POLR1HASP, ZNF334, HEMK2, L3MBTL1, ZNF100, ZNF677, ZNF28,
STXBP4, ZNF43, BMS1P1, LRRC74BNL, ZBTB8B, CARD8, ZNF37BP, ZNF562, SLC1A6, ZNF221, RP3-449O17.1, STARD9, ZDHHC15, ZNF285, RYR3, PLCXD1, ZNF726, ZNF66, ZNF506, ZNF649, ZNF610, ARMCX4, ZNF320, EFHC1, ZNF426,
HEMK1, ZNF785, ZBTB8A, CEP43, CHRNA7, RPL23AP82, DET1, SOCS7, ZNF551, ZNF160, ZNF383, PEX26, GFOD2, ZNF566, ZNF264, GRK3, CBFA2T2, ZNF667, WDR72, ZNF225, C15orf40, S100PBP, PIK3C3, SEPTIN7P2, C2orf92,
ZNF542P, ZNF557, HINFP, SIRAL2, ZNF567, TMEM170A, TM2D3, ALG13, ZNF840P, KLF8, TUBGCP4, B4GALNT2, ZNF850, RPS6KA5, LINS1, ZNF788P, ZSCAN30, CCDC144BP, ZNF154, DUSP18, ZNF675, XKR4, CACNA1A, DRC8, HUNK,
GPR137C, RP11-111M22.2, PAK1, ZFP30, C3orf62, ARPIN, EP400P1, ZNF674, RPP14, ZC3H8, ODF2L, ZNF480, RBM28, USP41P, ZNF429, ZNF558, TERF1, ATP6AP1L, KRABD5, LRIG2, NEU3, PXYLP1, ABI2, TPM3P9, CECR7,
SETD4, GTF2IRD2, ZNF585B, DDHD1, ZNF829, ZNF611, ZFP14, ZNF333, MTND2P40, ZCCHC8, INTU, ZNF570, IRGQ, MPV17L, EYA3, ZBTB25, MCPH1, KCTD19, RP11-43F13.1, ZNF614, SPRYD4, ZNF471, ARL17A, ZNF665, DTWD1,
CRYBB2P1, ZNF554, GPALPP1, ICE2, ZNF780A, USP33, ST8SIA5, FIRRM, ZNF343, ZNF630, FER, ZNF93, ZNF397, CSMD2, KIN, AGO3, PDE10A, GK5, FGF13, PAXIP1, PGBD2, LRRC57, SFXN2, MCM9, ZNF708,
ARIH1, FAM221A, MSH5, NFX1, TPTEP1, RFX2, GSTM2, RNF115, TIGD1, ZNF616, RP11-437B10.1, ZNF621, CFLAR, KANSL1L, TBCK, PTGES3L, ZC3H12B, ZNF490, CREB5, CCDC144NL, ZNF19, ARL17B, CCDC90B, CTD-3088G3.8, CRIPAK,
EIF4ENIF1, ZNF568, DNASE1, ZNF81, RSPRY1, ZNF571, AP006285.1, AP006285.2, NEXMIF, SRD5A1, TCEANC2, ZNF283, NAIP, QTRT2, ZNF26, USP15, C17orf75, PLEKHA5, ZNF776, SYNRG, THUMPD1, ERVW-1, SRRM4, ZNF280D, KIAA1328,
RP11-124L9.2, FRA10AC1, USP8, OSGEP, AP4S1, RALGAPA2, SZT2, GTF2IP20, NCBP3, ZNF714, ZNF605, ZNF530, ZNF114, RP11-308D16.2, SMG1P7, PCDHA4, ZNF519, ZNF101, CYB5R4, FAR2P1, SYTL4, PRRG3, LLNLF-187D8.1, NBPF9, SYT15,
LHFPL5, LARGE1, ELMOD3, ZNF85, ZNF440, SLC35E3, GOLGA2P5, CFAP69, ZNF713, KPNA5, FAM106A, GPR82, ANKEF1, IRAK1BP1, NTRK3, RP11-504P24.3, USP49, TAF8, AGO2, CTCFL, TPH2, GATAD1, ZKSCAN3, REL, RP11-848G14.5
